microRNA set: intracellular transport
Species: Mus musculus
Database: miEAA, miRPathDB GO Biological process mature

microRNAs (6):
mmu-miR-615-5p, mmu-miR-378b, mmu-miR-3964, mmu-miR-135a-5p, mmu-miR-135b-5p, mmu-miR-878-3p
